urinary tract
Homo sapiens, Harmonizome dataset TISSUES Curated Tissue Protein Expression Evidence Scores

The organs of the body that produce and discharge urine. These include the kidneys, ureters, bladder, and urethra. (BRENDA Tissue and Enzyme Source Ontology, BTO_0001244)

Set type: tissue
Association: protein-tissue associations by integrating evidence from manual literature curation
Measurement: association by literature curation

Genes (1648):
AAAS, AACS, AARS1, AASDHPPT, ABCB8, ABCC4, ABHD12, ABHD12B, ABHD14B, ABI3, ABLIM1, ACAT2, ACER3, ACMSD, ACOT4, ACOX2, ACP2, ACSF2, ACSM2A, ACSM3, ACSM5, ACTB, ACTR1A, ACTR6, ACVR1B,
ADAM15, ADAR, ADM, ADM2, ADPGK, ADRA2C, AFAP1, AGA, AGMAT, AGPAT2, AGRN, AGTR2, AGTRAP, AGXT2, AHCYL1, AHNAK2, AIF1L, AIFM1, AKAP5, AKIP1, AKR1A1, AKR1B1, AKR1C2, AKR1C3, ALB,
ALDH18A1, ALDH3B1, ALDH4A1, ALDH7A1, ALDH8A1, ALG13, ALKBH6, AMACR, AMBP, AMOTL2, AMY2B, ANAPC13, ANAPC15, ANK3, ANKRA2, ANKRD13C, ANO10, ANP32A, ANTXR1, AP2M1, AP2S1, APAF1, APBB2, APC2, APLN,
APOBEC3G, APOO, APRG1, AQP1, AQP2, AQP3, AQP6, ARAF, ARF1, ARF4, ARG2, ARHGAP10, ARHGAP21, ARHGAP5, ARHGAP8, ARHGEF10L, ARHGEF28, ARHGEF40, ARID4B, ARL1, ARL17A, ARL17B, ARL4C, ARMCX3, ARMH4,
ARPP21, ARSD, ARSF, ARSL, ASAH1, ASB2, ASB3, ASPA, ASPG, ASPM, ASS1, ATAD3C, ATG4A, ATG7, ATP12A, ATP13A1, ATP1A4, ATP1B1, ATP2A2, ATP2A3, ATP5F1C, ATP5F1E, ATP5ME, ATP5MF, ATP5MG,
ATP5PF, ATP6AP1, ATP6AP2, ATP6V0A4, ATP6V0B, ATP6V0D2, ATP6V1A, ATP6V1B1, ATP6V1B2, ATP7A, ATRAID, AUNIP, AURKA, AVEN, AVPR2, AXIN1, AZIN1, B2M, B3GALNT1, B3GNT1, BAG6, BBOX1, BBS1, BBS4, BCAR3,
BCL2L15, BCL7A, BCR, BHMT, BHMT2, BICDL1, BIRC7, BLCAP, BLTP2, BMPR2, BNIP1, BNIP3L, BOLA2, BOLA2B, BPTF, BRAP, BRMS1, BSND, BTD, BZW2, C11orf87, C18orf54, C1GALT1, C1orf115, C1orf198,
C1orf56, C2, C2orf15, C5orf15, CA12, CA2, CA7, CA9, CABIN1, CACTIN, CALB1, CALCOCO1, CALCOCO2, CALCR, CALM1, CALM2, CALM3, CAP1, CAPN1, CAPZA2, CARD8, CARNS1, CASK, CASP9, CASR,
CAT, CATSPERZ, CAV2, CBX5, CC2D1A, CCDC134, CCDC14, CCDC90B, CCL2, CCM2, CCNH, CCNI, CCNO, CCNQ, CCT3, CCT8, CD151, CD320, CD40, CD55, CD59, CD70, CD99, CDAN1, CDC73,
CDCA7, CDCA8, CDCP1, CDH16, CDH6, CDK5RAP2, CDK5RAP3, CDK7, CDKN1B, CDKN2C, CELA3B, CELSR1, CENPL, CENPS, CENPW, CEP104, CEP57, CEP57L1, CERKL, CERS2, CETN2, CFH, CFLAR, CGGBP1, CGNL1,
CHDH, CHIA, CHMP4C, CHMP5, CHMP6, CHURC1, CLCF1, CLCN5, CLCNKA, CLCNKB, CLDN1, CLDN10, CLDN15, CLDN19, CLDN8, CLEC2B, CLEC4E, CLEC7A, CLIC3, CLIC4, CLIC5, CLK4, CLN6, CLNS1A, CLPTM1,
CLTRN, CMKLR1, CMTM4, CNDP2, CNN3, CNOT8, CNPPD1, COBLL1, COCH, COL18A1, COL4A3, COL4A4, COL4A5, COL4A6, COL6A1, COLEC11, COMMD1, COPZ1, COQ3, CORO1A, COTL1, COX6B1, CPSF6, CPT1C, CRCP,
CRELD1, CRHBP, CRIPT, CRIPTO, CRP, CRTAP, CRTC2, CRYAB, CRYZ, CSF1, CSRNP1, CSTF2, CTBP2, CTC1, CTH, CTHRC1, CTNNA1, CTNS, CTRC, CTSD, CTSF, CTSH, CTSV, CTXN3, CUL2,
CUZD1, CWC15, CXCL5, CXCL8, CYGB, CYP27A1, CYP27B1, CYP2C8, CYP4A11, CYP4A22, CYP4F2, CYP4V2, CYRIA, CYRIB, DAO, DAPK3, DAPP1, DBT, DCAF16, DCTN5, DDAH1, DDIT4, DDT, DDTL, DDX39B,
DDX51, DDX54, DEFB1, DEPDC1, DEPDC4, DEPDC7, DFFA, DGUOK, DHH, DHRS12, DHRS7B, DHTKD1, DHX32, DIAPH3, DIDO1, DIO1, DIP2C, DIS3L, DISP1, DKK3, DLAT, DMRT2, DMRTA1, DMTN, DNAH6,
DNAJA2, DNAJA3, DNAJB12, DNAJB6, DNAJC22, DNAJC25, DNAJC25-GNG10, DNASE1, DNM3, DNPH1, DOCK4, DOCK6, DOCK7, DOK5, DPCD, DPEP1, DPH2, DPM1, DPP4, DPY19L2, DPY19L2P2, DPY30, DPYS, DRC8, DSC3,
DUSP6, DUT, DYNC1I2, DYNC2LI1, DYNLRB1, DYRK4, E2F4, EARS2, ECI2, EDN2, EEF1E1, EFCAB7, EFHB, EFHC1, EGF, EGFL7, EGFLAM, EHBP1, EHHADH, EIF1B, EIF4E2, EIF4G2, ELAPOR2, ELF3, ELF5,
ELK1, ELMO1, ELMOD1, ELOVL1, EMC2, EMILIN2, EMSY, ENO1, ENPEP, EPC2, EPHB1, EPHB2, EPHX2, EPM2A, EPO, EPS8L2, ERCC8, ERG28, ERH, ERLEC1, ESRRA, ESRRG, ESYT1, ETNPPL, ETV1,
ETV6, EVC2, EYA1, EZR, F2, F2RL1, F8, FAAH2, FABP1, FABP4, FADS1, FAF1, FAHD1, FAM114A1, FAM151A, FAM171A1, FANCG, FARS2, FAS, FASTKD4, FAXC, FBLN5, FBP1, FBXO11, FBXO6,
FBXO9, FCHO2, FDFT1, FEM1A, FER1L6, FGF13, FGF9, FGL1, FHIP1B, FKBP14, FKBP9, FLII, FLRT3, FN1, FN3K, FN3KRP, FNDC3B, FOLR1, FOXI1, FPGT, FPR1, FRK, FRMD3, FRYL, FSTL1,
FSTL5, FTCD, FTL, FUT5, FUT6, FXR2, FXYD2, FXYD3, FXYD4, FYRD1, GAA, GAL3ST1, GALC, GALNT10, GALNT11, GALNT6, GALNT9, GAPDH, GAS2, GAS6, GATB, GATM, GBA2, GBF1, GC,
GCA, GCC2, GDE1, GDF3, GDNF, GFAP, GFER, GFPT2, GFRA1, GGCT, GGPS1, GGT1, GGT6, GHITM, GHRL, GIGYF2, GIN1, GINS4, GJB3, GK5, GLI4, GLIPR1, GLIS2, GLRX, GLRX3,
GLYAT, GLYATL1, GM2A, GMFB, GMNN, GMPPA, GNAI2, GNL2, GNPDA2, GNS, GOLM2, GPAT3, GPATCH1, GPATCH4, GPHN, GPR137B, GPR146, GPR17, GPR87, GPRASP2, GPRC6A, GPX1, GPX2, GPX3, GRB10,
GRHL3, GRHPR, GRIK4, GRINA, GRK4, GRN, GRTP1, GRWD1, GSS, GSTP1, GSTT1, GTF2F2, GTF3C5, GTPBP4, GUCY1A1, GUCY1B1, GUCY1B2, GYPA, GYS1, HACD3, HADHB, HAMP, HAO2, HARS2, HAUS4,
HAVCR1, HCAR1, HDAC8, HDGFL2, HEATR6, HECTD1, HECTD4, HEG1, HEPACAM2, HERPUD2, HES1, HES4, HGD, HHIPL2, HHLA2, HIF3A, HIKESHI, HINT2, HKDC1, HMOX2, HNF4A, HNF4G, HNMT, HNRNPA1, HOGA1,
HOXD4, HOXD8, HPS3, HPS6, HPSE, HSD11B2, HSD17B11, HSD17B7, HSH2D, HSP90AA1, HTRA2, HUS1, HYAL2, HYI, ICAM1, ICE2, IDH1, IDI1, IFRD2, IGBP1, IGFBP3, IGFBP7, IGLV3-21, IGSF11, IGSF8,
IL10RB, IL13RA2, IL18, IL6R, ILDR1, IMPA1, ING3, INSC, INSRR, INVS, IRF3, IRF5, IRS4, IRX2, IRX2-DT, ITCH, ITGB5, ITSN1, IYD, JMJD8, KALRN, KANK4, KAT14, KATNAL1, KCNE4,
KCNH6, KCNIP2, KCNJ1, KCNJ10, KCNJ15, KCNJ16, KCNK1, KCNK10, KCNK3, KCNK5, KCNQ1, KCNS3, KCNV1, KDELR3, KDF1, KGD4, KIAA0319L, KIF22, KIF2C, KIFC1, KIRREL1, KISS1R, KL, KLF15, KLHDC2,
KLHDC7A, KLHL12, KLHL14, KLHL22, KLHL3, KLK1, KLRC1, KNG1, KNSTRN, KRABD5, KRIT1, KRR1, KRT23, KRT33B, KRT8, KRTCAP2, KYAT1, LARGE2, LBH, LDHA, LDHB, LEO1, LFNG, LGALS9, LIMS1,
LIMS3, LIN7B, LIPC, LIPT1, LITAF, LLPH, LMBR1L, LMF1, LMF2, LMNA, LMO2, LOXL2, LPCAT2, LRG1, LRP2, LRP6, LRRC8E, LRRN4, LSM3, LTAP1, LXN, LYG1, LYPD1, LYPD3, LYSMD3,
LYSMD4, LYZ, LZIC, MAGEF1, MAIP1, MALL, MALT1, MAN1A1, MAP2K6, MAPK14, MAPRE3, MARK3, MASP2, MAT2A, MBD5, MBIP, MBOAT7, MCCC1, MCCC2, MCCD1, MDH2, MDK, MEAK7, MECOM, MED15,
MED21, MED6, MED7, MESD, METRN, METTL1, MGAT1, MGST3, MICU1, MICU2, MID2, MIOX, MIR1273D, MITF, MKLN1, MLC1, MLF1, MLH1, MLPH, MMADHC, MME, MMP21, MMP26, MMP7, MOB4,
MOCS1, MOGAT1, MORF4, MPHOSPH6, MPPED2, MPST, MPV17L, MR1, MRAP2, MRM1, MRM3, MROH7, MRPL48, MRPL49, MRPS11, MRPS30, MRPS5, MRPS6, MS4A12, MSH5, MT2A, MTARC1, MTCH1, MTFR2, MTMR14,
MTNAP1, MTTP, MUC20, MUTYH, MYDGF, MYO15B, MYO1C, MYO3B, NAA60, NAALADL2, NAGK, NANOG, NAP1L2, NAPSA, NAT14, NCAM1, NCAPH, NCK1, NCLN, NCOA1, NCOA7, NDRG1, NDUFA12, NDUFA2, NDUFA8,
NDUFB5, NDUFC2, NDUFS1, NDUFS4, NDUFS5, NDUFV1, NDUFV3, NECAB1, NECAP1, NECTIN3, NEDD4L, NEDD9, NEK1, NEK6, NEMF, NEU1, NEURL4, NF1, NFATC3, NFE2L3, NFKBIA, NFYB, NGRN, NHERF2, NIBAN1,
NIPBL, NLRP2, NME5, NME7, NMNAT3, NOAZFP, NOB1, NOL3, NOL7, NOL9, NONO, NOS2, NOX4, NOX5, NOXA1, NPDC1, NPHP4, NPHS2, NPL, NPR1, NPR2, NPR3, NPRL2, NR0B2, NR2F2,
NR2F6, NR3C1, NR3C2, NRAS, NRF1, NRG1, NRP1, NSA2, NSL1, NT5C3A, NTM, NUB1, NUDC, NUDCD2, NUDT16, NUGGC, NUP42, NUP62, NUPR1, NUTF2, NVL, OAT, OCIAD2, OCRL, OGDHL,
OLA1, OPA3, OPCML, OPRD1, OSBP, OSR2, OSTC, OSTF1, OTUD5, OXA1L, OXCT1, P2RX1, P2RX4, P2RX5, P2RY2, P3H4, PAAF1, PACS1, PAFAH1B1, PAIP1, PAM, PANK4, PAQR3, PAQR5, PARD3,
PARD6A, PARK7, PARP10, PARP3, PARP6, PARVG, PATJ, PAWR, PAX2, PAX8, PAXBP1, PC, PCCA, PCCB, PCDHB14, PCK1, PCSK5, PCSK6, PCSK7, PCTP, PCYOX1L, PDAP1, PDCD10, PDE7A, PDGFRL,
PDLIM7, PDPK1, PDZK1, PDZK1IP1, PEAK1, PEPD, PEX2, PEX5L, PFKFB3, PFKL, PGA3, PGA4, PGAM5, PGAP2, PGGT1B, PGM1, PGM2, PGRMC2, PHACTR2, PHACTR3, PHF11, PIGP, PIM1, PIN4, PIP4P2,
PIP5K1B, PISD, PJA1, PKD1L2, PKHD1, PKM, PKN1, PLA2G15, PLA2G1B, PLA2R1, PLAA, PLAAT3, PLAAT4, PLAU, PLCD4, PLEKHG3, PLEKHM2, PLEKHO1, PLG, PLLP, PLOD2, PLSCR1, PLVAP, PLXNA4, PM20D1,
PMEPA1, PML, PMP22, PMPCA, PNISR, PNPLA1, PNPT1, POC1B, PODN, POLD4, POLN, POLR1F, POLR2C, POLR2J, POLR2L, POP5, POPDC2, PORCN, POU5F1, POU5F1B, PPFIA2, PPFIA4, PPIL2, PPM1B, PPP1CA,
PPP2CB, PPP2R5C, PPP2R5D, PPP6C, PPT2, PQBP1, PRCP, PRDX1, PRG4, PRICKLE3, PRKCG, PRKCI, PRMT2, PRMT6, PRMT9, PRODH, PROM2, PRPF31, PRUNE1, PRUNE2, PSAP, PSCA, PSMA3, PSMA4, PSMA7,
PSMB5, PSMB7, PSMC3, PSMC6, PSMD13, PSPC1, PSPH, PTGER1, PTGER3, PTGES3, PTGR1, PTH1R, PTK6, PTMS, PTPMT1, PTPRA, PTPRO, PUS7, PYROXD1, QPCTL, QPRT, QSOX1, QTMAN, RAB42, RAB5B,
RAB6A, RAB6C, RABAC1, RABEP1, RABL6, RALGAPA2, RAN, RANBP6, RANGAP1, RAP1A, RAPGEF3, RARRES2, RBBP6, RBBP7, RBCK1, RBM25, RBM41, RBM5, RBMX, RBMXL1, RBP5, RBPJ, RDH11, RDH12, REXO2,
RFK, RGL3, RGS2, RGS3, RGS9, RGS9BP, RHBDF2, RHCG, RHEX, RHPN2, RIBC2, RILP, RILPL2, RINL, RITA1, RLIM, RMND1, RNASE1, RNASE2, RNASE7, RNASEL, RND3, RNF13, RNF135, RNF186,
RNF19B, RNF216, RNF24, RNF34, RNF7, RNF8, RNLS, RNPS1, ROCK1, RORA, RORC, RPA2, RPA3, RPL14, RPL23, RPL27, RPL27A, RPL28, RPL36, RPL36AL, RPL8, RPLP2, RPP14, RPP30, RPS16,
RPS17, RPS24, RRN3, RRP1, RSL24D1, RSRC1, RTL4, RTN3, RTTN, RUBCN, RUSF1, RWDD3, RXRA, S100A11, S100A16, S100A5, SACK1D, SAR1A, SARDH, SAV1, SC5D, SCAF11, SCAND2P, SCGB1A1, SCN3A,
SCNN1A, SCNN1B, SCNN1G, SCRN3, SCTR, SCYL3, SDC1, SDCBP, SDR42E1, SEC14L2, SEC63, SECTM1, SELENOF, SELENOT, SENP8, SERF2, SERHL2, SERPINA1, SERPINA3, SERPINB7, SERTAD4, SESTD1, SET, SF1, SF3B2,
SGSH, SH3BGRL, SH3GLB1, SH3YL1, SHISA4, SHISA5, SIGMAR1, SIRPA, SKIL, SLC10A7, SLC12A3, SLC13A1, SLC13A2, SLC13A3, SLC14A2, SLC15A2, SLC16A4, SLC17A1, SLC17A3, SLC17A4, SLC17A9, SLC1A5, SLC20A1, SLC22A11, SLC22A12,
SLC22A13, SLC22A15, SLC22A16, SLC22A2, SLC22A3, SLC22A5, SLC22A6, SLC22A7, SLC22A8, SLC22A9, SLC23A1, SLC23A2, SLC23A3, SLC24A5, SLC25A1, SLC25A36, SLC26A1, SLC26A6, SLC27A2, SLC28A1, SLC28A2, SLC29A3, SLC29A4, SLC2A2, SLC2A6,
SLC2A9, SLC30A4, SLC30A8, SLC33A1, SLC34A1, SLC34A3, SLC35A5, SLC35B3, SLC35F6, SLC35G1, SLC35H1, SLC36A2, SLC37A4, SLC38A5, SLC38A7, SLC39A1, SLC39A11, SLC39A5, SLC39A7, SLC3A1, SLC43A3, SLC47A2, SLC4A10, SLC4A11, SLC4A4,
SLC4A7, SLC4A9, SLC5A10, SLC5A2, SLC60A1, SLC60A2, SLC66A1, SLC66A2, SLC6A12, SLC6A13, SLC6A18, SLC6A19, SLC6A8, SLC7A1, SLC7A10, SLC7A11, SLC7A13, SLC7A7, SLC7A8, SLC7A9, SLC9A1, SLC9A3, SLCO1C1, SLCO3A1, SLCO4A1,
SLF2, SMAD1, SMAD2, SMARCA1, SMARCAD1, SMN1, SMN2, SMOX, SMS, SNAP47, SNAPC1, SNAPC5, SNRPA1, SNRPN, SNU13, SNX10, SNX11, SNX21, SNX24, SNX8, SNX9, SORBS2, SOX13, SP100, SPAG9,
SPATA13, SPECC1L, SPG11, SPHK1, SPN, SPP1, SPR, SPTLC1, SPTLC3, SPTSSA, SRD5A1, SRRT, SRXN1, SSX4, SSX4B, ST13, ST7, STARD3NL, STAT3, STAU1, STAU2, STC1, STC2, STEAP3, STIM2,
STIP1, STK11, STK11IP, STK32A, STK40, STMN1, STMN2, STRIP2, STX16, STX4, STX5, STXBP2, SUCLA2, SUCNR1, SULT1A3, SULT1A4, SULT1C2, SUMO3, SUPT20H, SURF1, SVIL, SYCP2, SYMPK, SYNCRIP, SYNE1,
SYNPO, SZT2, TAB2, TAB3, TAF10, TAF1A, TAFA1, TBC1D16, TBC1D31, TBC1D7, TBCD, TBX3, TCEA1, TCIM, TEF, TFB1M, TFDP2, TFEB, TFF1, TGDS, TGFA, TGFB1, TGFBI, TGM2, TGS1,
THRA, THRB, THYN1, TIGD5, TIMM17A, TIMM8A, TIMP3, TINAG, TINAGL1, TKFC, TKT, TLE1, TLE2, TLR4, TM4SF18, TMCC1, TMED3, TMEM106A, TMEM11, TMEM138, TMEM14A, TMEM14B, TMEM154, TMEM161A, TMEM163,
TMEM174, TMEM175, TMEM183A, TMEM207, TMEM216, TMEM38B, TMEM39A, TMEM51, TMEM52B, TMEM53, TMEM63A, TMEM87A, TMEM9, TMSB10, TMUB1, TMX2, TNFAIP8, TNFRSF11B, TNFRSF1A, TNFRSF1B, TNFRSF9, TNNI1, TNRC6A, TNS2, TNS3,
TOM1L1, TOMM34, TOR1A, TOR1B, TOR3A, TP53, TP53BP2, TPD52L2, TPM3, TPMT, TRAF2, TRAF3IP2, TRAK1, TRAM1, TREH, TRIB1, TRIM34, TRIM45, TRIM46, TRIM6, TRIM6-TRIM34, TRIO, TRIP10, TRIP6, TRIT1,
TRMT10C, TRMT2A, TRPC4, TRPM6, TRPV4, TRPV6, TSC22D1, TSEN34, TSHZ1, TSNARE1, TSPAN13, TSPAN15, TSPAN2, TST, TTC19, TTPA, TUBGCP6, TUFM, TUFT1, TVP23B, TWF2, TXNDC12, TXNDC15, TXNDC9, TYK2,
U2SURP, UBAP1, UBASH3B, UBD, UBE2M, UBE2V2, UBE2W, UBE3A, UBL5, UBR4, UCKL1, UFC1, UFL1, UFM1, UGT1A10, UGT1A9, UGT2B7, UGT3A1, UMOD, UNC13B, UNC93B1, UPK1A, UPK1B, UPK2, UPK3A,
UPP2, UQCR10, UQCRB, UQCRFS1, USB1, USF1, USH1C, USP21, USP34, USP5, UTP11, VAMP3, VAMP4, VAV2, VEGFA, VEGFC, VEPH1, VHL, VIL1, VIPAS39, VKORC1, VKORC1L1, VMP1, VNN2, VPS16,
VPS4A, VPS72, VTA1, VTI1B, WAC, WARS2, WASHC2C, WDFY3, WDR77, WDR81, WDR83, WFDC1, WNK4, WNT5A, WRAP53, WSCD2, WWC2, XPNPEP2, XRCC6, XRN1, XXYLT1, XYLB, YBX3, YIPF2, YIPF5,
YIPF6, YTHDF2, ZBTB20, ZC3H11A, ZC3H14, ZC3HAV1, ZC3HC1, ZCCHC17, ZCCHC4, ZDHHC9, ZFAND3, ZFAND6, ZFHX4, ZHX1, ZHX2, ZMIZ2, ZMYM5, ZMYND10, ZNF148, ZNF213, ZNF215, ZNF219, ZNF236, ZNF326, ZNF335,
ZNF343, ZNF345, ZNF350, ZNF354C, ZNF365, ZNF385D, ZNF394, ZNF396, ZNF410, ZNF438, ZNF493, ZNF566, ZNF581, ZNF608, ZNF618, ZNF639, ZNF641, ZNF7, ZNF841, ZNG1A, ZRSR2, ZSCAN26, ZYX
